temporal lobe atrophy
Mus musculus, Mouse Genome Informatics, Mammalian Phenotype annotations of single-gene genotypes

acquired diminution of the size of the lower lateral part of the cerebral hemisphere

Identifier: MP:0021008
Synonyms: atrophy of temporal lobe
Parent terms: is a abnormal temporal lobe morphology; is a forebrain atrophy

Genes whose perturbation gives this phenotype (1):
- Psen1 (presenilin 1): Psen1<tm1Shn>/Psen1<tm1Shn> PMID:9160754
